Premature Ovarian Failure 1
Homo sapiens, DisGeNET, curated associations

UMLS: C4552079
Class: Disease or Syndrome

Associated genes (6):
- FMR1 (fragile X messenger ribonucleoprotein 1): score 0.60; CTD, GENOMICS_ENGLAND; 1 papers
- CYP2C19 (cytochrome P450 family 2 subfamily C member 19): score 0.30; CTD; 1 papers
- NR5A1 (nuclear receptor subfamily 5 group A member 1): score 0.30; CTD; 1 papers
- NFE2L2 (NFE2 like bZIP transcription factor 2): score 0.30; CTD; 1 papers
- WT1 (WT1 transcription factor): score 0.30; CTD; 1 papers
- XPNPEP2 (X-prolyl aminopeptidase 2): score 0.30; CTD; 1 papers
